Organism: Mus musculus
Source: MSigDB 2026.2.Mm, GO biological process

Members (428):
Atp6ap1, Ccdc136, Rufy4, Vamp8, Sec31a, Rims2, Myh10, Rilp, Actl7a, Cplx4, Pip4k2a, Doc2g, Atp6v1g2, Garin1b, Rph3a, Tlk1, P2rx7, Fsip1, Prkn, Tmed10, Cacna1b, Sec22b, Cc2d1a, Zeb2, Atp6v0e2,
Snap91, Hook1, Picalm, Trim9, Sdc1, Pip4k2c, Vps37b, C9orf72, Nbeal2, Gosr1, Wdr72, Sppl2c, Hook2, Srgn, Synj1, Ap1m1, Arfgef2, Exoc8, Dnm1, Kif5b, Vamp1, Vps33b, Ap3m1, Hps5, Stx3,
Trappc9, Atp6v1a, Plekhf2, Eqtn, Mapk15, Grik5, Abcb6, Snx11, Erc2, Rfx2, Vps4a, Coro1c, Sphk1, Stx5a, Sqstm1, Micall2, Aqp1, Vapb, Anxa2, Snx5, Ap3b1, Vamp9, Als2cl, Rab20, Rab3a,
Erc1, Trappc5, Arf1, Vps33a, Cyth2, S100a10, Poc1b, C2cd5, Sec24c, Myo18a, Sar1a, Bloc1s2, Golph3l, Prrt2, Slc2a4, Stx8, Pi4k2a, Slc9a6, Rab1a, Mia3, Trappc1, Anxa1, Vti1b, Pmel, Pdcd6ip,
Ykt6, Vps16, Cylc2, Cers2, Snph, Nectin2, Trappc2, Mycbpap, Rims1, Vapa, Pik3c3, Kif13a, Tsg101, Snx10, Abcg1, Chmp4b, Hook3, Aqp11, Als2, Vti1a, Coro1a, Ap3b2, Hps4, Fabp1, Sdc4,
Cav2, Fasl, Bet1, Hps1, Atp6v1c1, Zfp385a, Tmed2, Lrrk2, Sec23a, Ccdc38, Spaca1, Vps8, Clcn3, Rab14, Stam2, Dcaf17, Izumo3, Pla2g4a, Creb1, Plekhm1, Dtnbp1, Bloc1s4, Ankrd27, Gnai3, Anxa8,
Lmx1b, Stx12, Chmp1a, Pafah1b1, Atp6v1e1, Slamf1, Vamp4, Rnasek, Trim72, Septin8, Pfn4, Surf4, Tmprss12, Ap1b1, Dnm2, Agfg2, Stx16, Cplane2, Sec24a, Unc13d, Rab4b, Dnajc13, Cltrn, Washc5, Cd2ap,
Cadps, Slc24a5, Cplx1, Ap3d1, Yipf4, Slc9a8, Epg5, Trappc13, Sec24d, Cfap65, Dysf, Abhd17a, Slc35d3, Ankfy1, Syt1, Agfg1, Fbxo5, Chmp1b, Cylc1, Ap3s1, Doc2b, Zpbp, Prcd, Snap25, Zdhhc20,
Pld3, Ubr4, Usp50, Snx3, Bloc1s5, Ap1s1, Atp6v1b2, Trarg1, Garin1a, Snx1, Arfgap2, Usp8, Nkd2, Trappc2l, Acrbp, Rab32, Syt13, Atp6v0c, Plekhm2, Syt5, Tbc1d20, Sec13, Tmem175, Rab27a, Sec23ip,
Syde1, Myh9, Stx19, Chmp2a, Stx1a, Actl9, Atp13a2, Myo7a, Trappc12, Baiap3, Srpx, Pip4k2b, Stx4a, Atp6v1g1, Hps6, Slc17a7, Snap29, Syt4, Vps13b, Fnbp1l, Snx19, Snca, Rab38, Ap1s3, Pdcd6,
Trappc6b, Pld4, Stx1b, Rimbp2, Rph3al, Atp6v0a4, Stx2, Pi4k2b, Ap3m2, Tmf1, Vps39, Rnf26, Tyrp1, Fhip1b, Abca1, AU040320, Ccdc28a, Tmcc1, Atp6v1g3, Preb, Rubcnl, Vps11, Snap23, Sox30, Pla2g5,
Stxbp2, Axdnd1, Spg11, Sar1b, Rab5b, Dmxl2, Rnf26rt, Rab11a, Yipf5, Trappc3, Chmp2b, Pheta1, Stx6, Insig1, Yipf7, Vps18, Atp6ap2, Syt7, Vps37c, Tbc1d4, Eea1, Trappc8, Tgfbrap1, Rab8a, Wasl,
Golph3, Znrf1, Stx11, Hid1, Chmp4c, Vav3, Chmp7, Chmp3, Lamtor1, Syt8, Stxbp6, Kcne1, Scap, Sort1, Bloc1s6, Btbd8, Atp6v1d, Samd9l, Cep70, Trappc6a, Trappc10, Snf8, Abca3, Arl8b, Bloc1s3,
Gpr143, Chmp6, Aktip, Zdhhc2, Klhl12, Cd34, Laptm4b, Cideb, Cplx3, Bloc1s1, Bace2, Sec31b, Gbf1, Spink2, Vamp2, Ap1s2, Tmed9, Pikfyve, Washc1, Chmp5, Stx17, Atp6v1f, Stam, Znrf2, Sec16a,
Prkci, Vamp3, Serpine2, Snx33, Ap1g1, Rab2a, Fabp2, Tmem127, Atp6v1h, Snap47, Snapin, Rab34, Doc2a, Hps3, Ap3s2, Sdcbp, Stx7, Rab39, Mta1, Ap2m1, Garin3, Tbpl1, Tmem9, Chn2, Unc13a,
Diaph3, Pla2g3, Cul3, Syt9, Dnm3, Gosr2, Zpbp2, Zdhhc15, Cplx2, Trappc4, Bcl2, Atp6v1b1, Washc4, Plekhf1, Pheta2, Pef1, Uvrag, Mfsd6l, Mia2, Ccdc42, Syt3, Osbp, Fam209, Pdcl2, Sec24b,
Stxbp1, Trappc11, Rufy1, Syt2, Pln, Tprg1l, Rab7, Tfg, Rab5c, Uso1, Sec23b, Tom1, Apoe, Chmp1b2, Atp6v0a1, Vps4b, Shroom2, Arfgap3, Lyst, Rab7b, a, Mfsd14a, Cep78, Cln3, Atp6v0d1,
Syt11, Vps41, Dlg4

Set: GOBP_VESICLE_ORGANIZATION
vesicle organization
Exact source: GO:0016050
